Curated Gene Ontology annotations of one organism
Evidence codes: EXP inferred from experiment; IDA direct assay; IGI genetic interaction; IPI physical interaction; ISS sequence or structural similarity

cellular response to peptidoglycan (biological process, GO:0071224)
- prkC (Serine/threonine-protein kinase PrkC): involved in, IGI with UniProtKB:O34507 PMID:18984160

cytolysis (biological process, GO:0019835)
- lytM (Glycyl-glycine endopeptidase LytM): involved in, ISS

glycerol metabolic process (biological process, GO:0006071)
- glpK (Glycerol kinase): involved in, ISS

peptidoglycan catabolic process (biological process, GO:0009253)
- sceD (Probable transglycosylase SceD): involved in, ISS
- isaA (Probable transglycosylase IsaA): involved in, ISS

peptidoglycan-based cell wall organization (biological process, GO:0031504)
- lytM: involved in, ISS

signal transduction (biological process, GO:0007165)
- prkC: involved in, IGI with UniProtKB:O34507 PMID:18984160

spore germination (biological process, GO:0009847)
- prkC: involved in, IGI with UniProtKB:O34507 PMID:18984160

symbiont-mediated evasion of host immune response (biological process, GO:0042783)
- eapH2 (Serine protease inhibitor EapH2): involved in, IDA PMID:25161283
- eap (Serine protease inhibitor Eap): involved in, IDA PMID:29306874; involved in, IDA PMID:25161283
- spN (Myeloperoxidase inhibitor SPIN): involved in, IDA PMID:29306874; involved in, IDA PMID:28808028
- eapH1 (Serine protease inhibitor EapH1): involved in, IDA PMID:29306874; involved in, IDA PMID:25161283

symbiont-mediated suppression of host signal transduction pathway via antagonism of host cell surface receptor (biological process, GO:0141129)
- chp (Chemotaxis inhibitory protein): involved in, EXP PMID:16242332
- flr (FPRL1 inhibitory protein): involved in, EXP PMID:17114475

cell septum (cellular component, GO:0030428)
- lyrA (Lysostaphin resistance protein A): located in, ISS

cytoplasm (cellular component, GO:0005737)
- esaB (Type VII secretion system accessory factor EsaB): located in, EXP PMID:18554323

extracellular region (cellular component, GO:0005576)
- esxC (Type VII secretion system extracellular protein C): located in, EXP PMID:18554323
- esxA (Type VII secretion system extracellular protein A): located in, EXP PMID:15657139
- essD (Type VII secretion systems protein EssD): located in, ISS
- sea (Enterotoxin type A): located in, ISS
- selX (Enterotoxin-like toxin X): located in, ISS
- ssl10 (Staphylococcal superantigen-like 10): located in, ISS
- esxB (Type VII secretion system extracellular protein B): located in, EXP PMID:15657139
- ssl4 (Staphylococcal superantigen-like 4): located in, ISS
- lytM: located in, ISS
- spa (Immunoglobulin G-binding protein A): located in, EXP PMID:24434550
- ptpA (Low molecular weight protein-tyrosine-phosphatase PtpA): located in, ISS
- ssl3 (Staphylococcal superantigen-like 3): located in, ISS
- sbi (Immunoglobulin-binding protein Sbi): located in, EXP PMID:21708997; located in, EXP PMID:19112495; located in, EXP PMID:22256861
- ssl11 (Superantigen-like protein 11): located in, ISS
- ssl1 (Staphylococcal superantigen-like 1): located in, ISS
- ssl7 (Staphylococcal superantigen-like 7): located in, ISS

host cell cytoplasmic vesicle (cellular component, GO:0044161)
- spN: is active in, IDA PMID:28808028

plasma membrane (cellular component, GO:0005886)
- esaA (Type VII secretion system accessory factor EsaA): located in, ISS
- lyrA: located in, ISS
- essD: located in, EXP PMID:21278286
- essB (Type VII secretion system protein EssB): located in, ISS
- prkC: located in, ISS PMID:18984160
- sbi: located in, EXP PMID:22256861; located in, EXP PMID:21708997
- essC (Type VII secretion system protein EssC): located in, ISS

4,4'-diapophytoene desaturase (4,4'-diaponeurosporene-forming) activity (molecular function, GO:0102223)
- crtN (4,4'-diapophytoene desaturase (4,4'-diaponeurosporene-forming)): enables, EXP PMID:8002598; enables, EXP PMID:11566453; enables, EXP PMID:10498735

ATP-dependent diacylglycerol kinase activity (molecular function, GO:0004143)
- dagK (Diacylglycerol kinase): enables, ISS

calcium ion binding (molecular function, GO:0005509)
- sdrD (Serine-aspartate repeat-containing protein D): enables, IDA PMID:9813018; enables, EXP PMID:9813018

glycerol kinase activity (molecular function, GO:0004370)
- glpK: enables, ISS

glycine-tRNA ligase activity (molecular function, GO:0004820)
- glyQS (Glycine--tRNA ligase): enables, ISS

identical protein binding (molecular function, GO:0042802)
- esaA: enables, IPI with UniProtKB:P0C049 PMID:26785823
- essB: enables, IPI with UniProtKB:P0C053 PMID:26785823

peptidoglycan binding (molecular function, GO:0042834)
- prkC: enables, IDA PMID:18984160

peptidoglycan cross-bridge peptide endopeptidase activity (molecular function, GO:0061787)
- lytM: enables, ISS

peroxidase inhibitor activity (molecular function, GO:0036479)
- spN: enables, IDA (has input UniProtKB:P05164; part of symbiont-mediated evasion of host immune response; occurs in host cell cytoplasmic vesicle) PMID:28808028; enables, IDA (has input UniProtKB:P05164; part of symbiont-mediated evasion of host immune response) PMID:29306874

proline:sodium symporter activity (molecular function, GO:0005298)
- putP (Sodium/proline symporter): enables, ISS

protein binding (molecular function, GO:0005515)
- mazF (Endoribonuclease MazF): enables, IPI with UniProtKB:P0C7B4 PMID:17933891
- mazE (Antitoxin MazE): enables, IPI with UniProtKB:A6QIR4 PMID:17933891

protein dimerization activity (molecular function, GO:0046983)
- glyQS: enables, ISS

protein histidine kinase activity (molecular function, GO:0004673)
- walK (Sensor protein kinase WalK): enables, ISS

protein serine/threonine kinase activity (molecular function, GO:0004674)
- prkC: enables, ISS PMID:18984160

protein tyrosine phosphatase activity (molecular function, GO:0004725)
- ptpA: enables, EXP PMID:26679607

serine-type endopeptidase inhibitor activity (molecular function, GO:0004867)
- eapH2: enables, IDA (has input UniProtKB:P08311; part of symbiont-mediated evasion of host immune response) PMID:25161283; enables, IDA (has input UniProtKB:P08246; part of symbiont-mediated evasion of host immune response) PMID:25161283
- eap: enables, IDA (has input UniProtKB:P08246; part of symbiont-mediated evasion of host immune response) PMID:29306874; enables, IDA (has input UniProtKB:P08246; part of symbiont-mediated evasion of host immune response) PMID:25161283; enables, IDA (has input UniProtKB:P08311; part of symbiont-mediated evasion of host immune response) PMID:29306874
- eapH1: enables, IDA (has input UniProtKB:P08311; part of symbiont-mediated evasion of host immune response) PMID:29306874; enables, IDA (has input UniProtKB:P08311; part of symbiont-mediated evasion of host immune response) PMID:25161283; enables, IDA (has input UniProtKB:P08246; part of symbiont-mediated evasion of host immune response) PMID:25161283

zinc ion binding (molecular function, GO:0008270)
- lytM: enables, ISS

Organism: Staphylococcus aureus subsp. aureus str. Newman
